Relations of Homo sapiens ZIM3 in curated interaction databases, through Pathway Commons

ZIM3 interacts with LMO3 (IntAct/BioGRID) [PMID 32296183]; RING1 (IntAct/BioGRID) [PMID 32296183]; RPTOR (BioGRID) [PMID 25940091].